Organism: Arabidopsis thaliana
Source: Plant Cistrome DAP-seq (O'Malley et al. 2016)
Assay: DAP-seq on PCR-amplified, unmethylated leaf genomic DNA
Peaks: 10090
Target rule: peak summit from 1,000 bp upstream to 200 bp downstream of the gene start

Genes with a peak near their start (2101):
4CL2, AAO2, ABA1, ABCB21, ABCB6, ABCB9, ABCG25, ABCG35, ABCI1, ABCI13, ABCI18, ABCI21, ABIL1, ABO3, ACBP6, ACR8, ACS11, ACT11, ACT2, ADK1, ADSS, AFH1, AGD9, AGL23, AGL28,
AGL41, AGL86, AGL87, AGO1, AGO3, AGO4, AGP1, AGP12, AGP15, AGP16, AGP17, AGP18, AGP2, AGP21, AGP22, AGP24, AGP9, AHP3, AIG2, AIR1, ALDH5F1, ALIS5, ALMT1, ALPHA DOX2, ALS3,
ANK6, ANN6, ANNAT3, ANNAT4, ANNAT8, AOC4, AP4.3A, APC1, APC11, APD2, APO3, APT1, APT2, ARAC5, ARAD1, ARF16, ARI10, ARI3, ARO2, ARPC1A, ASF1B, ASG1, ASML2, AT1G01240, AT1G01540,
AT1G02160, AT1G02770, AT1G02816, AT1G03020, AT1G03022, AT1G03320, AT1G03440, AT1G03457, AT1G03982, AT1G03990, AT1G04140, AT1G04500, AT1G04501, AT1G04680, AT1G05020, AT1G05440, AT1G05710, AT1G05720, AT1G05740, AT1G05770, AT1G05860, AT1G05870, AT1G05980, AT1G06250, AT1G06380,
AT1G06475, AT1G06480, AT1G06750, AT1G06840, AT1G07050, AT1G07070, AT1G07160, AT1G07280, AT1G07310, AT1G07473, AT1G07870, AT1G07920, AT1G08160, AT1G08165, AT1G08310, AT1G08440, AT1G08590, AT1G09290, AT1G09794, AT1G09820, AT1G09900, AT1G09920, AT1G10000, AT1G10020, AT1G10120,
AT1G10390, AT1G10745, AT1G10990, AT1G11090, AT1G11380, AT1G11550, AT1G11560, AT1G12244, AT1G12390, AT1G12423, AT1G12570, AT1G12600, AT1G12660, AT1G12672, AT1G12990, AT1G13040, AT1G13605, AT1G13680, AT1G13755, AT1G13880, AT1G14560, AT1G14730, AT1G14770, AT1G14820, AT1G15170,
AT1G15180, AT1G15420, AT1G15430, AT1G15530, AT1G16022, AT1G16230, AT1G16290, AT1G16320, AT1G16430, AT1G16480, AT1G16489, AT1G16515, AT1G16520, AT1G17300, AT1G17540, AT1G17545, AT1G17620, AT1G17940, AT1G18270, AT1G18280, AT1G18290, AT1G18335, AT1G18680, AT1G18740, AT1G19485,
AT1G19490, AT1G19540, AT1G19680, AT1G19715, AT1G20015, AT1G20070, AT1G20420, AT1G20550, AT1G20691, AT1G20770, AT1G20967, AT1G20970, AT1G21420, AT1G21530, AT1G21780, AT1G21800, AT1G21920, AT1G21975, AT1G22065, AT1G22100, AT1G22290, AT1G22320, AT1G22550, AT1G22570, AT1G22680,
AT1G22690, AT1G22882, AT1G23500, AT1G24010, AT1G24110, AT1G24480, AT1G25275, AT1G26180, AT1G26200, AT1G26208, AT1G26320, AT1G26520, AT1G26610, AT1G26761, AT1G26773, AT1G26790, AT1G26795, AT1G26930, AT1G27210, AT1G28375, AT1G28695, AT1G28770, AT1G28780, AT1G28790, AT1G28870,
AT1G28880, AT1G28890, AT1G28920, AT1G28930, AT1G28940, AT1G28950, AT1G29179, AT1G29180, AT1G29270, AT1G29350, AT1G29430, AT1G29580, AT1G30440, AT1G30475, AT1G30630, AT1G30640, AT1G30795, AT1G31270, AT1G31370, AT1G31410, AT1G31430, AT1G31460, AT1G32385, AT1G32415, AT1G32583,
AT1G32650, AT1G33070, AT1G33320, AT1G33811, AT1G33925, AT1G34060, AT1G34630, AT1G35330, AT1G35780, AT1G36095, AT1G36230, AT1G36240, AT1G36320, AT1G36580, AT1G36992, AT1G37020, AT1G42980, AT1G43171, AT1G43245, AT1G43730, AT1G44608, AT1G45240, AT1G46696, AT1G47610, AT1G48220,
AT1G48440, AT1G48510, AT1G49280, AT1G50040, AT1G50100, AT1G50440, AT1G50450, AT1G50510, AT1G50590, AT1G50732, AT1G51160, AT1G51560, AT1G51850, AT1G51860, AT1G52050, AT1G52170, AT1G52380, AT1G52390, AT1G52440, AT1G52540, AT1G52565, AT1G52750, AT1G53163, AT1G53250, AT1G53610,
AT1G54095, AT1G54200, AT1G54215, AT1G54700, AT1G54860, AT1G54870, AT1G55175, AT1G55390, AT1G55430, AT1G55440, AT1G56030, AT1G56050, AT1G56270, AT1G57906, AT1G58037, AT1G59740, AT1G60130, AT1G60380, AT1G61240, AT1G61430, AT1G61460, AT1G61470, AT1G61660, AT1G61667, AT1G61750,
AT1G61900, AT1G62760, AT1G63070, AT1G63080, AT1G63720, AT1G63730, AT1G64107, AT1G65010, AT1G65720, AT1G66210, AT1G67350, AT1G67670, AT1G67900, AT1G68440, AT1G68552, AT1G68580, AT1G69570, AT1G69630, AT1G69900, AT1G69990, AT1G70220, AT1G70270, AT1G71020, AT1G71360, AT1G71430,
AT1G71695, AT1G71710, AT1G72140, AT1G72410, AT1G72510, AT1G72600, AT1G72700, AT1G72790, AT1G73040, AT1G73110, AT1G73240, AT1G73340, AT1G73550, AT1G73760, AT1G73770, AT1G73820, AT1G74320, AT1G74448, AT1G74450, AT1G74750, AT1G74780, AT1G74910, AT1G75388, AT1G75420, AT1G75900,
AT1G76170, AT1G76190, AT1G76210, AT1G76220, AT1G76290, AT1G76400, AT1G76405, AT1G76440, AT1G76450, AT1G76520, AT1G76530, AT1G76600, AT1G76620, AT1G77250, AT1G77480, AT1G77525, AT1G77750, AT1G78070, AT1G78172, AT1G78230, AT1G78260, AT1G78265, AT1G78520, AT1G78830, AT1G79060,
AT1G79090, AT1G79980, AT1G80030, AT1G80280, AT1G80580, AT2G01020, AT2G01021, AT2G01023, AT2G01060, AT2G01070, AT2G01360, AT2G01667, AT2G01820, AT2G02620, AT2G02640, AT2G02680, AT2G02690, AT2G02700, AT2G02780, AT2G02795, AT2G03240, AT2G03360, AT2G03822, AT2G03932, AT2G04090,
AT2G04845, AT2G04850, AT2G04930, AT2G06908, AT2G13450, AT2G13542, AT2G14900, AT2G16250, AT2G16668, AT2G17240, AT2G17580, AT2G17785, AT2G19550, AT2G19780, AT2G19790, AT2G20080, AT2G20142, AT2G20515, AT2G20690, AT2G20790, AT2G20921, AT2G21200, AT2G22088, AT2G22180, AT2G22420,
AT2G23100, AT2G23110, AT2G23148, AT2G23390, AT2G23400, AT2G23690, AT2G23920, AT2G23945, AT2G24395, AT2G24545, AT2G24680, AT2G25070, AT2G25250, AT2G25770, AT2G26360, AT2G26370, AT2G26695, AT2G27540, AT2G27670, AT2G27940, AT2G28105, AT2G28130, AT2G28450, AT2G28460, AT2G29263,
AT2G30105, AT2G30320, AT2G30430, AT2G30480, AT2G30780, AT2G30930, AT2G30984, AT2G31010, AT2G31600, AT2G31730, AT2G31940, AT2G31945, AT2G32020, AT2G32070, AT2G32110, AT2G32200, AT2G32275, AT2G32450, AT2G32820, AT2G32840, AT2G33435, AT2G33660, AT2G33680, AT2G33780, AT2G33970,
AT2G34100, AT2G34350, AT2G34357, AT2G34400, AT2G34585, AT2G34970, AT2G35450, AT2G35460, AT2G35615, AT2G35880, AT2G36240, AT2G36360, AT2G36370, AT2G36410, AT2G36480, AT2G36650, AT2G36724, AT2G37540, AT2G37580, AT2G37810, AT2G37820, AT2G38100, AT2G38350, AT2G38450, AT2G38730,
AT2G38780, AT2G38920, AT2G39210, AT2G39530, AT2G39540, AT2G39950, AT2G40130, AT2G40450, AT2G40800, AT2G40925, AT2G41170, AT2G41450, AT2G41640, AT2G41770, AT2G41780, AT2G41830, AT2G42180, AT2G42190, AT2G42320, AT2G42885, AT2G43030, AT2G43150, AT2G43160, AT2G43200, AT2G43261,
AT2G43465, AT2G43535, AT2G44198, AT2G44230, AT2G44300, AT2G44304, AT2G44310, AT2G44500, AT2G44578, AT2G44660, AT2G44735, AT2G44920, AT2G44925, AT2G44970, AT2G45120, AT2G45315, AT2G45685, AT2G45810, AT2G45820, AT2G46040, AT2G46050, AT2G46150, AT2G46375, AT2G46490, AT2G46780,
AT2G47115, AT2G47440, AT2G47480, AT2G47680, AT2G47740, AT2G47780, AT2G48030, AT3G01319, AT3G01410, AT3G01740, AT3G01760, AT3G01850, AT3G01860, AT3G02100, AT3G02125, AT3G02250, AT3G02390, AT3G02620, AT3G02670, AT3G02880, AT3G03456, AT3G03828, AT3G03847, AT3G03870, AT3G03920,
AT3G04150, AT3G04490, AT3G04700, AT3G04732, AT3G05860, AT3G05900, AT3G05905, AT3G05975, AT3G06270, AT3G06435, AT3G06670, AT3G06950, AT3G07010, AT3G07025, AT3G07070, AT3G07150, AT3G07190, AT3G07195, AT3G07250, AT3G07260, AT3G07460, AT3G07470, AT3G07480, AT3G07550, AT3G07565,
AT3G07570, AT3G07760, AT3G08600, AT3G08840, AT3G08890, AT3G09010, AT3G09310, AT3G09450, AT3G09950, AT3G09960, AT3G09975, AT3G09980, AT3G10320, AT3G10980, AT3G11110, AT3G11230, AT3G11325, AT3G11370, AT3G11385, AT3G11390, AT3G11402, AT3G11560, AT3G11780, AT3G11800, AT3G12100,
AT3G12150, AT3G12585, AT3G12590, AT3G12930, AT3G12970, AT3G13070, AT3G13140, AT3G13223, AT3G13224, AT3G13229, AT3G13240, AT3G13310, AT3G13403, AT3G13435, AT3G13510, AT3G13590, AT3G13686, AT3G13700, AT3G13990, AT3G14205, AT3G14470, AT3G14580, AT3G14595, AT3G14840, AT3G14860,
AT3G14870, AT3G15115, AT3G15359, AT3G15410, AT3G15605, AT3G16190, AT3G16300, AT3G16851, AT3G17140, AT3G17150, AT3G17270, AT3G17365, AT3G17370, AT3G17380, AT3G17400, AT3G17500, AT3G17640, AT3G17675, AT3G17850, AT3G17998, AT3G18230, AT3G18310, AT3G18420, AT3G18779, AT3G19508,
AT3G19540, AT3G19620, AT3G19680, AT3G20280, AT3G20395, AT3G21338, AT3G21340, AT3G21620, AT3G21650, AT3G21945, AT3G22080, AT3G22180, AT3G22450, AT3G23350, AT3G23360, AT3G23370, AT3G23470, AT3G23740, AT3G23870, AT3G24110, AT3G24640, AT3G24790, AT3G25270, AT3G25790, AT3G26020,
AT3G26240, AT3G26550, AT3G27240, AT3G27390, AT3G27480, AT3G27490, AT3G27520, AT3G27540, AT3G27825, AT3G28155, AT3G28670, AT3G29010, AT3G31950, AT3G32160, AT3G32896, AT3G32905, AT3G41979, AT3G42940, AT3G43220, AT3G45040, AT3G45110, AT3G45530, AT3G45540, AT3G45720, AT3G46150,
AT3G46160, AT3G46210, AT3G46240, AT3G46280, AT3G46360, AT3G46630, AT3G46720, AT3G46800, AT3G46810, AT3G46904, AT3G46990, AT3G47890, AT3G48030, AT3G48140, AT3G48240, AT3G48450, AT3G48900, AT3G48940, AT3G49140, AT3G49220, AT3G49310, AT3G49550, AT3G49551, AT3G49560, AT3G49990,
AT3G50020, AT3G50420, AT3G50560, AT3G50640, AT3G50650, AT3G50651, AT3G51360, AT3G51370, AT3G51930, AT3G51980, AT3G51990, AT3G52130, AT3G52550, AT3G52565, AT3G52570, AT3G52670, AT3G52790, AT3G52920, AT3G53080, AT3G53365, AT3G53400, AT3G53402, AT3G54460, AT3G54500, AT3G55350,
AT3G55430, AT3G55485, AT3G55600, AT3G55700, AT3G55860, AT3G55870, AT3G56200, AT3G56210, AT3G56760, AT3G56810, AT3G57020, AT3G57070, AT3G57100, AT3G57110, AT3G58165, AT3G58220, AT3G58270, AT3G58320, AT3G58440, AT3G58450, AT3G58640, AT3G58730, AT3G58760, AT3G58795, AT3G58900,
AT3G59020, AT3G59040, AT3G59110, AT3G59120, AT3G59130, AT3G59370, AT3G59490, AT3G59500, AT3G59695, AT3G60200, AT3G60320, AT3G60470, AT3G60897, AT3G61198, AT3G61260, AT3G61270, AT3G61290, AT3G61400, AT3G61540, AT3G61750, AT3G61755, AT3G61962, AT3G62260, AT3G62310, AT3G62422,
AT3G62570, AT3G62710, AT3G62790, AT3G63020, AT3G63040, AT3G63540, AT4G00085, AT4G00752, AT4G00810, AT4G00870, AT4G00872, AT4G00955, AT4G00975, AT4G01023, AT4G01130, AT4G01210, AT4G01260, AT4G01290, AT4G01328, AT4G01330, AT4G01575, AT4G01810, AT4G02000, AT4G02140, AT4G02160,
AT4G02170, AT4G02300, AT4G02485, AT4G02540, AT4G02850, AT4G03113, AT4G03140, AT4G03165, AT4G03170, AT4G03580, AT4G03827, AT4G04960, AT4G05470, AT4G05620, AT4G08039, AT4G08270, AT4G08360, AT4G08593, AT4G08949, AT4G08990, AT4G09587, AT4G09620, AT4G10190, AT4G10370, AT4G10620,
AT4G10820, AT4G10950, AT4G11210, AT4G11310, AT4G12130, AT4G12382, AT4G12500, AT4G12930, AT4G13130, AT4G13440, AT4G13445, AT4G13575, AT4G14290, AT4G14300, AT4G14415, AT4G14490, AT4G14500, AT4G14520, AT4G15000, AT4G15070, AT4G15710, AT4G16180, AT4G16190, AT4G16235, AT4G16490,
AT4G16500, AT4G16510, AT4G16835, AT4G16920, AT4G16930, AT4G16970, AT4G17180, AT4G17470, AT4G17610, AT4G17612, AT4G17780, AT4G18030, AT4G18220, AT4G18320, AT4G18670, AT4G18970, AT4G19090, AT4G19180, AT4G20250, AT4G20350, AT4G20880, AT4G21170, AT4G21323, AT4G21580, AT4G21720,
AT4G22235, AT4G22290, AT4G22350, AT4G22360, AT4G22635, AT4G22660, AT4G22666, AT4G22810, AT4G23420, AT4G23440, AT4G23730, AT4G23895, AT4G24050, AT4G24100, AT4G24204, AT4G24275, AT4G24290, AT4G24750, AT4G24805, AT4G24820, AT4G24840, AT4G24930, AT4G25830, AT4G26385, AT4G26390,
AT4G26480, AT4G26550, AT4G27090, AT4G27100, AT4G27120, AT4G27415, AT4G27560, AT4G27620, AT4G27850, AT4G28010, AT4G28088, AT4G28380, AT4G28770, AT4G28775, AT4G29200, AT4G29310, AT4G29410, AT4G29440, AT4G29450, AT4G29560, AT4G29570, AT4G29710, AT4G30250, AT4G30400, AT4G30670,
AT4G30760, AT4G31000, AT4G31075, AT4G31080, AT4G31280, AT4G31408, AT4G31410, AT4G31860, AT4G31985, AT4G32030, AT4G32080, AT4G32175, AT4G32480, AT4G32790, AT4G32820, AT4G32960, AT4G33390, AT4G33420, AT4G33620, AT4G33870, AT4G33890, AT4G34630, AT4G35070, AT4G35160, AT4G35220,
AT4G35519, AT4G35530, AT4G35540, AT4G35690, AT4G35730, AT4G36590, AT4G36648, AT4G37220, AT4G37240, AT4G37480, AT4G37895, AT4G38100, AT4G38225, AT4G38280, AT4G38401, AT4G38540, AT4G38660, AT4G38690, AT4G38700, AT4G39040, AT4G39130, AT4G39200, AT4G39270, AT4G39404, AT4G39530,
AT4G39756, AT4G39900, AT4G39985, AT4G40050, AT5G01010, AT5G01015, AT5G01175, AT5G01350, AT5G01460, AT5G01480, AT5G01760, AT5G02220, AT5G02240, AT5G02660, AT5G02700, AT5G02710, AT5G02760, AT5G02890, AT5G02910, AT5G03360, AT5G03420, AT5G03660, AT5G04060, AT5G04238, AT5G04267,
AT5G04830, AT5G04840, AT5G05180, AT5G05400, AT5G05510, AT5G05520, AT5G05530, AT5G06110, AT5G06125, AT5G06350, AT5G06400, AT5G06440, AT5G06560, AT5G06740, AT5G06970, AT5G06980, AT5G07430, AT5G09370, AT5G09500, AT5G09560, AT5G09580, AT5G09830, AT5G09890, AT5G10150, AT5G10290,
AT5G10590, AT5G11350, AT5G11410, AT5G11420, AT5G11475, AT5G11480, AT5G11940, AT5G12090, AT5G12323, AT5G12340, AT5G12360, AT5G13100, AT5G13400, AT5G13500, AT5G13920, AT5G14020, AT5G14030, AT5G14330, AT5G14480, AT5G14820, AT5G15030, AT5G15280, AT5G15360, AT5G15620, AT5G16640,
AT5G17280, AT5G17980, AT5G18850, AT5G19190, AT5G19300, AT5G19340, AT5G19473, AT5G19880, AT5G20840, AT5G20890, AT5G21020, AT5G21910, AT5G22050, AT5G22170, AT5G22210, AT5G22355, AT5G22550, AT5G22600, AT5G22680, AT5G22690, AT5G22780, AT5G22820, AT5G23155, AT5G23180, AT5G23330,
AT5G23390, AT5G23400, AT5G23460, AT5G23535, AT5G23600, AT5G23750, AT5G23830, AT5G23908, AT5G24170, AT5G25240, AT5G25430, AT5G25600, AT5G25920, AT5G26010, AT5G26740, AT5G27240, AT5G27330, AT5G27340, AT5G28060, AT5G28520, AT5G31412, AT5G32450, AT5G32613, AT5G33421, AT5G35090,
AT5G35380, AT5G35740, AT5G37010, AT5G37340, AT5G37795, AT5G38040, AT5G38100, AT5G38250, AT5G38580, AT5G40180, AT5G40340, AT5G40382, AT5G40620, AT5G40790, AT5G41071, AT5G41761, AT5G41800, AT5G41860, AT5G42092, AT5G42203, AT5G42360, AT5G42490, AT5G42700, AT5G43030, AT5G43040,
AT5G43260, AT5G43535, AT5G43640, AT5G44020, AT5G44310, AT5G44345, AT5G44380, AT5G44562, AT5G44770, AT5G45220, AT5G46013, AT5G46040, AT5G46325, AT5G46595, AT5G47020, AT5G47180, AT5G47306, AT5G47310, AT5G47550, AT5G47590, AT5G47635, AT5G47928, AT5G48110, AT5G48280, AT5G48290,
AT5G48350, AT5G48490, AT5G48657, AT5G48660, AT5G48760, AT5G48770, AT5G48775, AT5G48780, AT5G49138, AT5G49180, AT5G49750, AT5G49990, AT5G50136, AT5G50140, AT5G50900, AT5G51090, AT5G51195, AT5G51270, AT5G51420, AT5G51530, AT5G51540, AT5G51900, AT5G52090, AT5G52280, AT5G52710,
AT5G53144, AT5G53270, AT5G53440, AT5G54000, AT5G54020, AT5G54030, AT5G54050, AT5G54360, AT5G54375, AT5G54820, AT5G55650, AT5G55770, AT5G55780, AT5G55840, AT5G56075, AT5G56100, AT5G56140, AT5G56369, AT5G56410, AT5G56452, AT5G56590, AT5G57040, AT5G57100, AT5G57200, AT5G57340,
AT5G57345, AT5G57480, AT5G57610, AT5G58110, AT5G58280, AT5G58400, AT5G59250, AT5G59740, AT5G59990, AT5G60022, AT5G60280, AT5G60310, AT5G60430, AT5G60990, AT5G61220, AT5G61228, AT5G61660, AT5G61865, AT5G61920, AT5G61940, AT5G61997, AT5G62730, AT5G63010, AT5G63020, AT5G63370,
AT5G63410, AT5G63630, AT5G63640, AT5G64230, AT5G64550, AT5G64552, AT5G64650, AT5G64910, AT5G65100, AT5G65440, AT5G65470, AT5G65550, AT5G65590, AT5G65687, AT5G65900, AT5G65920, AT5G65950, AT5G65990, AT5G66000, AT5G66052, AT5G66240, AT5G66420, AT5G66500, AT5G66550, AT5G66580,
AT5G66660, AT5G66720, AT5G66780, AT5G66810, AT5G66970, AT5G66980, AT5G67120, AT5G67455, AT5G67488, ATA20, ATAF2, ATARCA, ATB' GAMMA, ATBRXL2, AtCaN2, ATCHX8, ATCOAE, ATCTH, ATERDJ3B, ATG10, ATG18B, ATH9, AtIPCS2, ATJ6, AtLEA4-1,
ATMRK1, ATN, ATPMEPCRD, ATPUP13, ATR1, ATR2, ATSDI1, ATSERAT3;1, AtSPO22, ATU2AF35A, AUR1, AVA-P4, BAG2, BAG3, BAP1, BAT1, BCA6, BEH2, BET9, BGAL11, BGAL9, BGLU3, BGLU34, BG_PPAP, bHLH39,
BLH8, BLOS1, BME3, BNS, BON1, BPA1, BPS1, BPS2, BRC1, BRG3, BRS1, BSK3, BSL2, BT2, BT4, BXL2, BZIP24, BZIP34, bZIP44, BZIP53, BZIP61, bZIP75, CAL, CAM2, Cand1,
CAS1, CASP2, CAT1, CAT3, CAT6, CAX7, CBF2, CBL1, CBL10, CCP3, CCR1, CCS52A2, CCT2, CDF1, CDPK6, CDSP32, CDT1B, CER2, CES101, CESA1, CEV1, CF9, CHL-CPN10, CHX10, CHX17,
CHY1, CIP1, CIP7, CIPK15, CIPK23, CKA2, CLC-B, CLE17, CLE2, CLE25, CLE26, CLE4, CLE40, CMPG1, CMT1, CNGC15, COBL6, COL5, COR27, COR413-PM1, COR413-PM2, CPK13, CPK22, Cpn60alpha2, CRCK2,
CRF10, CRF4, CRK23, CRR1, CRR21, CSLA03, CSLB02, CSN6B, CSP41A, CSY2, CXE18, CYCB2;3, CYCP1;1, CYCP3;2, CYP702A2, CYP705A13, CYP705A19, CYP705A28, CYP705A32, CYP706A3, CYP706A6, CYP710A4, CYP71B25, CYP72A8, CYP76C6,
CYP81D1, CYP81K2, CYP84A4, CYP86A7, CYT1, DCP1, ddf2, DEG5, DELTA-TIP, DFO, DGR1, DHDPS2, DL1C, DME, DMS11, DMT2, DND1, DPA, DPB2, DR4, DRL1, DRT111, DTA2, DUO1, ECA1,
ECP63, ECT7, EDA6, EDL1, EDL2, EDS5, eIFiso4G1, ELF5A-1, ELM1, EMB1135, EMB1674, emb1692, EMB1865, EMB2271, emb2458, emb2738, EMB2743, EMB2757, EMB2765, EMB2768, EMB2795, EMB3101, EMB3119, EMB3142, EMB975,
EMF1, EML1, EMS1, ENDO5, ENOC, ENODL1, ENP, ERD14, ERF-1, ERO2, ESE1, EXGT-A3, EXL2, EXL3, EXL4, EXL5, EXLA1, EXLA2, EXLA3, EXO, EXO70A1, EXO70E2, EXO70H1, EXPA12, EXPA5,
EXT10, F2KP, FAC19, FAD8, FAH1, FAO3, FAR8, FdC2, FED A, FEI1, FER, FER3, FEY, Fh5, FHY3, FKBP13, FKBP53, FLA11, FLA13, FLA18, FLA2, FLA6, FLA9, FLR1, FNR1,
FNR2, FRS11, FTA, FTM1, FUG1, FUT13, FYPP3, GA2, GALS1, GAMMA-H2AX, GAPCP-2, GAS41, GATL4, GATL6, GAUT13, GAUT2, GBF1, GBF2, GBF3, GDCH, GDH2, GDPD3, GDU1, GGT2, GGT4,
GHR1, GIP1, GIS2, GONST4, GPAT2, GR1, GRF2, GRF8, GRXC1, GSL1, GSTF2, GSTT3, GTE2, GTE6, GTE7, GulLO5, HAG1, HB2, HBP5, HCA2, HCHIB, HDA14, HIPP20, HIPP27, HIR2,
HKL1, HLS1, HMG1, HMGB2, HP6, HPA1, HPL1, Hrd1A, HSC70-1, HSFA3, HSP101, HSP18.2, HSP23.6-MITO, Hsp70-2, HSP91, HSPRO2, HTA12, HUB2, HVA22K, IAA16, IAA32, IAA34, IAMT1, IAR4, IDD1,
IKU1, IMPA-6, IMPL2, INT3, iPGAM2, IQD16, IRX9-L, JAZ12, JAZ7, KAI2, KAS III, KAT2, KCR1, KCS1, KCS3, KLCR2, KNAT6, KT1, KU70, LAC17, LARP1b, LAX2, LBD15, LBD32, LBD37,
LBD8, LCBK2, LCR15, LCR83, LCV1, LDL1, LFY, LGT8, LGT9, LHB1B1, LHCB2.1, LHCB2.2, LHY, LNG2, LOH1, LON3, LOX2, LOX4, LPAT2, LRX3, LSU2, LTI30, LTPG2, LUH, MAP18,
MAP1B, MAP3KA, MAP65-1, MAPKKK16, MAPKKK17, MAPKKK19, MAPKKK6, MAPKKK7, MBD4, MBR1, MC1, MC8, MCA1, MCA2, MCM10, MED31, MED6, MEE15, MEE16, MEE26, MEE3, MEE31, MEE50, MEKK3, MES5,
MES6, MGT10, MIOX1, MIR156h, MIR157b, MIR400, MIR417, MIR822, MIR863, MKK6, MKK7, MLO5, MLO9, MLP-300B, MLP329, MOB1-like, MOS14, MPK1, MPK20, MRH6, MRL7-L, MSL3, MTO3, MUB4, MUR1,
MVD1, MYB105, MYB11, MYB118, MYB5, MYB70, MYB73, MYB77, MYB79, MYB93, MYBR1, NAC047, NAC048, NAC052, NAC058, NAC076, NAC083, NAC1, NAP1;3, NDA1, NdhS, NEK6, NET1C, NF-YA10, NF-YB2,
NF-YC9, NFD4, NFD6, NFU3, NHX4, NIG, NIK1, NIMIN-3, NMD3, NOI, NOXY38, NPC1, NPGR2, NPSN13, NRAMP3, NRPB2, NRPB5, NRPD4, NRT2.2, NRT2.3, NTRB, NUDT16, NUDX19, OBE1, OCT3,
OCT6, OFP10, OPT6, ORG1, OS9, OXS2, P1R3, P5CR, PA2, PAA2, PAB6, PAC, PANK1, PAP1, PAP16, PATL1, PATL2, PBA1, PBC1, PCAP1, PCL1, PDE331, PDV1, PEP, PERK1,
PERK10, PERK7, PEX13, PFI, PFK3, PFN2, PGSIP1, PGSIP8, PHB6, PHI-1, Phox4, PHT4;3, PID, PIN7, PIP1A, PIP1B, PIP2B, PIP3, PIP5K6, PIRL4, PLA2A, PLAT2, PLDDELTA, PLP1, PLP3a,
PLP4, PME38, PMSR2, PMSR4, PMT6, POD1, POM1, PORB, PP2C74, PP2CG1, PPI1, PR5K, PRA1.F4, PRK1, PRK6, PRMT10, PROPEP2, PRXIIF, PS2, PSBP-1, PSK2, PSK3, PSP, PUB9, PUM3,
PYL11, QKY, QPT, QQT2, RAB28, RAB7A, RAB8C, RABA1f, RABA2c, RABA4B, RABB1a, RABB1C, RABG3B, RABG3E, RAC3, RACK1C_AT, RAD23C, RAD51B, RALFL17, RALFL20, RAN1, RANGAP1, RbcX1, RBL10, RBL7,
RBP-DR1, RD26, RDH2, RDUF1, RHD1, RHON1, RIC3, RLK, RLP54, RLP9, ROC7, ROP2, RPA70D, RPB5D, RPL4, RPS10, RPT2b, RPT6A, RRTF1, RSH2, RSH3, RSL4, RSY3, RTFL19, RTFL20,
SAC3C, SAMC1, SAR1B, SARD1, SAUL1, SAUR26, SCL14, SCL8, SCPL15, scpl21, scpl37, scpl50, SCRL15, SCRL26, SDH3-1, SDH5, SEC10, SEC6, SEOa, SFH12, SGR2, SGT, SHH1, SHM4, SHY2,
SIK1, SK2, SK41, SKIP4, sks17, SKS2, sks4, sks9, SLAH3, SLP2, SLT1, SLY2, SMB, SmD3, SMO2-1, SMO2-2, SNAP29, SNC4, SNF7.1, SOFL1, SOX, SP1L2, SPA3, SPL, SPL12,
SPL8, SPT, SPX1, SQS1, SRF3, STM, STP1, STP4, STRS2, STY17, SUMO5, SVL4, SWEET10, SWEET9, SYP52, SYP71, SYTA, TAF13, TAF8, TAPX, TBL15, TBL39, TCH4, TCP16, TCP8,
TED4, TEM1, TET7, TEX1, TGA6, THA1, THE1, THH1, TIL, TIM, TKL, TLP1, TMAC2, TMK1, TOM20-4, TOM2A, TOM3, TOM7-2, TPL, TPR1, TPR10, TPR2, TPS11, TPS2, TPS7,
TRFL8, TRM27, TSC10A, TSO1, TT12, TUA3, TUA5, TUB4, TUB5, TUB7, UBC22, UBC23, UBC28, UBC36, UBP1B, UBQ4, UGT71C3, UGT71C5, UGT73C7, UGT74B1, UGT75B2, UGT89B1, UMAMIT22, UMAMIT36, UNE11,
UNE7, UPI, UTR2, VAD1, VEP1, VGD1, VPS24.1, VPS25, VPS45, VSR2, WAK1, WAK4, WAKL4, WLIM1, WLIM2a, WNK3, WNK6, WOX10, WOX12, WRI1, WRKY11, WRKY18, WRKY26, WRKY31, WRKY35,
WRKY36, WRKY4, WRKY8, XBAT33, XCT, XERO1, XPL1, XPO1A, XT1, XTH15, XTH16, XTH24, XTH25, XTH33, XTH4, XTH7, XTH9, XTR6, XYP2, YLMG2, YSL5, YSL7, YUC11, YUC7, ZF1,
ZIP10

Regulon: AT2G40620 binding targets
Family: bZIP
Product: Basic-leucine zipper (bZIP) transcription factor family protein
GEO sample: GSM1925794
